Autosomal dominant Charcot-Marie-Tooth disease type 2K
Homo sapiens, Orphanet rare diseases and associated genes

An axonal Charcot-Marie-Tooth (CMT) peripheral sensorimotor polyneuropathy.

Identifier: ORPHA:99944
Parent terms: is a Autosomal dominant Charcot-Marie-Tooth disease type 2

Associated genes (1):
- GDAP1 (ganglioside induced differentiation associated protein 1): disease-causing germline mutation(s), PMID:20301462
